Organism: Rattus norvegicus
Source: Rat Genome Database disease ontology annotations
Evidence codes: ISO sequence orthology

Genes annotated directly (1):
- Ifngr2 (interferon gamma receptor 2): ISO from OMIM; ISO from ClinVar PMID:16690980

Disease: immunodeficiency 28
A primary immunodeficiency disease characterized by increased susceptibility to mycobacterial disease, high levels of IFNG in the plasma, and absence of cellular response to IFNG that has material basis in homozygous or compound heterozygous mutation in the IFNGR2 gene on chromosome 21q22.11.
Identifier: DOID:0111995
Synonyms: IFNGR2 deficiency; IMD28; immunodeficiency 28, mycobacteriosis; immunodeficiency 28, mycobacteriosis, autosomal recessive; Mendelian susceptibility to mycobacterial diseases due to complete IFNgammaR2 deficiency; Mendelian susceptibility to mycobacterial diseases due to complete interferon gamma receptor 2 deficiency
Parent terms: is a autosomal recessive disease; is a primary immunodeficiency disease
